GO term: mitotic nuclear membrane reassembly
Species: Xenopus tropicalis
Database: Gene Ontology annotations
Description: The mitotic cell cycle process involving ESCRTIII that results in reformation of the nuclear envelope after mitotic nuclear division. In organisms undergoing closed mitosis this involves resealing or 'repair' of the nuclear envelope in the nuclear bridge.
Identifier: GO:0007084
Parent terms: is a nuclear membrane reassembly; is a mitotic nuclear membrane organization
Child terms with annotated genes: karyomere membrane fusion (1)
Aspect: biological process
Evidence codes: IBA biological aspect of ancestor; ISS sequence or structural similarity

Genes annotated directly (4):
- ankle2 (ankyrin repeat and LEM domain containing 2): involved in, IBA
- brox (BRO1 domain and CAAX motif containing): acts upstream of or within, ISS
- ppp1cc (protein phosphatase 1, catalytic subunit, gamma isozyme): acts upstream of or within, ISS
- reep4 (receptor accessory protein 4): acts upstream of or within, ISS

Further genes annotated to more specific terms (1):
XB5759208
